GO term: aspartate metabolic process
Species: Pseudomonas aeruginosa PAO1
Database: Gene Ontology annotations
Description: The chemical reactions and pathways involving aspartate, the anion derived from aspartic acid, 2-aminobutanedioic acid.
Identifier: GO:0006531
Synonyms: aspartate metabolism
Parent terms: is a amino acid metabolic process; is a dicarboxylic acid metabolic process
Child terms with annotated genes: L-aspartate biosynthetic process (1); 'de novo' NAD+ biosynthetic process from L-aspartate (2)
Aspect: biological process
Evidence codes: IBA biological aspect of ancestor; IEA electronic annotation

Genes annotated directly (1):
- aspA (aspartate ammonia-lyase): involved in, IEA; IBA

Further genes annotated to more specific terms (3):
ilvE nadA nadB
